Organism: Homo sapiens
Source: Harmonizome dataset GeneRIF Biological Term Annotations
Set type: biological term
Association: gene-biological term associations from literature-supported statements describing functions of genes
Measurement: association by literature curation

Genes (23):
- FGB (fibrinogen beta chain)
- CD44 (CD44 molecule (IN blood group))
- MCM4 (minichromosome maintenance complex component 4)
- ITGB3 (integrin subunit beta 3)
- FBN1 (fibrillin 1)
- ITGA2B (integrin subunit alpha 2b)
- ACTA1 (actin alpha 1, skeletal muscle)
- CD36 (CD36 molecule (CD36 blood group))
- CD209 (CD209 molecule)
- IL1B (interleukin 1 beta)
- P2RX4 (purinergic receptor P2X 4)
- ATAD3A (ATPase family AAA domain containing 3A)
- EZR (ezrin)
- HSPA8 (heat shock protein family A (Hsp70) member 8)
- FGA (fibrinogen alpha chain)
- FGG (fibrinogen gamma chain)
- FGF4 (fibroblast growth factor 4)
- BCAR1 (BCAR1 scaffold protein, Cas family member)
- UNC119 (unc-119 lipid binding chaperone)
- FCN2 (ficolin 2)
- RCC1 (regulator of chromosome condensation 1)
- KTN1 (kinectin 1)
- BMP4 (bone morphogenetic protein 4)

Gene list: beads
